Organism: Homo sapiens
Source: Harmonizome dataset GeneRIF Biological Term Annotations
Set type: biological term
Association: gene-biological term associations from literature-supported statements describing functions of genes
Measurement: association by literature curation

Genes (19):
AIFM1, BCR, CDKN2A, CDKN2B, ENDOG, GSTM1, GSTP1, GSTT1, KAT2A, KEAP1, MIR17, NFE2L2, NQO1, NR1I2, RAC1, TNFRSF10A, TRPA1, VIM, XIAP

Set: isothiocyanate
An organosulfur compound with the general formula R-N=C=S. (Chemical Entities of Biological Interest Ontology, CHEBI_52221)
